Organism: Mus musculus
Source: UniBind robust binding sites (part 4 of 4)
Method: ChIP-seq peaks with a well-placed motif match, within 1000 bases of a transcription start site; from most of the collection's experiments

Genes with a site, most supported first, continued:
6530411M01Rik, ENSMUSG00000117227, Gm49962, Gm49964, Gm49959, ENSMUSG00000092913, Gm11166, Smok2a, ENSMUSG00000116655, Tbp, Psmb1, Gm7177, Gm6686, Zfp960, Fpr1, Vmn2r94, Vmn2r96, Vmn2r100, Zfp53, 9330136K24Rik, Gm7805, ENSMUSG00000099397, Casp16, Zscan10, Zfp13,
Bicdl2, Cldn6, Flywch2, ENSMUSG00000117488, Ccnf, Abca17, Pgp, Mapk8ip3, Telo2, Ptx4, Prss28, Tpsb2, Mir6966, Antkmt, Wdr90, Pgap6, Fam234a, Dusp1, Gm17382, Cuta, Gm50254, Gm26724, Mir7214, Smim29, ENSMUSG00000116884,
Snrpc, Kctd20, ENSMUSG00000117080, Stk38, Srsf3, Gm16196, BC004004, Gm10045, Tbc1d22b, Gm28052, Ccdc167, ENSMUSG00000117434, Gm22327, Gm50018, Zfand3, Gm50019, Btbd9, Gm50240, Gm50242, ENSMUSG00000117786, ENSMUSG00000089622, Rsph1, Gm50222, Sik1, Gm17572,
Hsf2bp, Rrp1b, Notch3, Rasal3, Pglyrp2, Zfp870, Zfp952, Or10h5, Zfp101, Adamts10, Marchf2, Rab11b, Zbtb22, Tapbp, Gm19412, Col11a2, Brd2, Gm50336, H2-DMb2, ENSMUSG00000081512, Tsbp1, ENSMUSG00000082103, Ager, Neu1, Sapcd1,
Msh5, Mpig6b, Ly6g6c, Ly6g6e, Bag6, Lta, Mir6974, Mdc1, ENSMUSG00000098716, Dhx16, Gm8810, Gm20495, Gm20447, ENSMUSG00000092317, Ppp1r11, Esp34, Gm49846, 9130008F23Rik, Cenpq, Mmut, Rcan2, Enpp5, Gm49872, ENSMUSG00000089849, Supt3,
Cdc5l, B230354K17Rik, Aars2, Nfkbie, Hsp90ab1, Gm16172, Ttbk1, Cul7, Taf8, Gm20517, Bysl, Med20, Gm25201, Foxp4, ENSMUSG00000117318, Treml4, Rftn1, Gm9191, Satb1, Gm49912, ENSMUSG00000117111, Kat2b, Sgo1, Ubxn6, Safb2,
Fut4-ps1, Dennd1c, Tmem232, Vapa, Ralbp1, ENSMUSG00000117193, ENSMUSG00000117053, Dlgap1, Myom1, Gm49910, Emilin2, Ndc80, Lbh, Ehd3, Gm31328, Nlrc4, Rasgrp3, Cebpz, Ndufaf7, Gm26957, Rmdn2, Gm6552, ENSMUSG00000117415, Gm4599, Gm22386,
Eml4, Cox7a2l, Gm49979, Six2, Gm18832, Gm15978, 0610012D04Rik, Gm30794, Msh2, Ppp1r21, Gm38109, Mettl4, 2700099C18Rik, ENSMUSG00000088591, Gm20939, Gm6225, Bambi, ENSMUSG00000073647, Gm10556, Zeb1, ENSMUSG00000103138, Arhgap12, Kif5b, Epc1, ENSMUSG00000094334,
Mpp7, Gm50055, Gprasp3, Riok3, Gm25289, Osbpl1a, Gm49970, Hrh4, Zfp521, Aqp4, ENSMUSG00000117378, Dsg4, Rnf125, Rnf138, Gm7758, ENSMUSG00000084472, Fhod3, ENSMUSG00000054745, Tpgs2, AW554918, Sap130, Wdr33, Mir6361, Stard4, Srp19,
Pkd2l2, Fam13b, Cdc25c, ENSMUSG00000097755, Egr1, Paip2, Gm50163, Spata24, Gm50318, Pura, Gm50199, Tmco6, Ndufa2, Ik, ENSMUSG00000065145, Pcdhgb6, Pcdhgc4, ENSMUSG00000089983, LOC118568354, Gm23205, ENSMUSG00000118257, Gm50398, Gm50396, ENSMUSG00000105169, Jakmip2,
Dcp2, Gm43425, Gm50263, Kcnn2, ENSMUSG00000118074, Ticam2, Gm49972, Arl14epl, Commd10, ENSMUSG00000117588, Hspe1-rs1, Sema6a, Srfbp1, ENSMUSG00000118240, Ppic, 9330117O12Rik, ENSMUSG00000118153, Lmnb1, Prrc1, Slc27a6, Dctn4, Rbm22, Synpo, Ndst1, Rps14,
Mir6983, Slc26a2, ENSMUSG00000093026, Mir378a, Gm46637, Lncbate10, Csnk1a1, Fbxo38, Spink10, Gm23581, Gm50106, Gm50338, Gm50246, Sec11c, Gm50174, ENSMUSG00000097907, Mc5r, Gm50219, 4930503L19Rik, Stard6, Poli, Mbd2, Mex3c, Ska1, BC031181,
Gm50313, ENSMUSG00000118294, Hdhd2, Katnal2, Pias2, Haus1, Setbp1, Rbfa, Gm41790, Atp9b, Mbp, Mir5112, ENSMUSG00000088143, Gm31265, Cndp2, Cyb5a, Socs6, Mrpl21, Ighmbp2, Tcirg1, Unc93b1, Gstp3, Tmem134, Aip, Pcx,
Slc29a2, Yif1a, Klc2, ENSMUSG00000117710, Sart1, ENSMUSG00000051133, Drap1, Fibp, Cfl1, Gm31166, Gm42067, Cdc42ep2, Cdc42bpg, Gm50435, Plcb3, Vegfb, Fermt3, Cox8a, ENSMUSG00000086174, Slc22a8, Polr2g, Zbtb3, Ttc9c, Uqcc3, Mta2,
ENSMUSG00000080659, Gm50343, Gm50346, Sdhaf2, Cpsf7, Tmem132a, Ccdc86, Ms4a10, Oosp1, Or10v9, Or10q3, Gm47242, Gm16274, Gm15962, Gm37997, Gm50276, Pcsk5, Carnmt1, Rorb, Gda, Cemip2, Gm50130, Gm50445, Gm50299, Smarca2,
4931403E22Rik, Pum3, Insl6, Pdcd1lg2, Ranbp6, Il33, ENSMUSG00000118168, ENSMUSG00000098670, Ifit3b, Rpp30, Gm47773, Ppp1r3c, Tnks2, Gm38345, 1700122C19Rik, Tbc1d12, Cyp2c50, Pdlim1, Gm27042, Ccnj, Tll2, Pik3ap1, Mir3085, Crtac1, Slc25a28,
BC037704, ENSMUSG00000025194, Bloc1s2, Scd4, Ndufb8, Hif1an, Slf2, ENSMUSG00000114673, Gm6807, Fgf8, Ldb1, Nfkb2, Slc68a1, Arl3, Sfxn2, Borcs7, Taf5, Calhm2, ENSMUSG00000096704, Gm50282, Gsto1, Smndc1, ENSMUSG00000117768, Dusp5, Gpam,
Zdhhc6, Habp2, Gm32492, Ablim1, Cacul1, ENSMUSG00000092655, Nanos1, Eif3a, Gm6020, Gm22005, Dclre1c, Meig1, Cdnf, Msantd7, Hspa14, ENSMUSG00000081278, Phyh, Sec61a2, ENSMUSG00000085818, Upf2, ENSMUSG00000118578, Gm13293, Gm37730, Gm17490, Gm37289,
Gm37255, Pter, Trdmt1, Vim, Mir7655, ENSMUSG00000083070, 4930447M23Rik, Otud1, Gm24670, Etl4, Gm13380, ENSMUSG00000089472, Gm27193, ENSMUSG00000065798, Noxa1, Gm38287, Fut7, Clic3, Paxx, Lcn10, Gpsm1, Snhg7os, Adamts13, Dbhos, Brd3os,
ENSMUSG00000087196, Gm22675, Tsc1, Ak8, Spaca9, Mir3088, Barhl1, Setx, Gm13547, Set, Pkn3, Zdhhc12, Endog, ENSMUSG00000098794, Dolpp1, Gm32316, Asb6, Gm37169, Eeig1, Dpm2, Eng, Mir1954, Gm26236, ENSMUSG00000105312, Sh2d3c,
Slc2a8, Zbtb43, Mvb12b, Gm13408, Rabepk, Rab14, ENSMUSG00000084768, Glt6d2, Ttll11, ENSMUSG00000081496, Strbp, ENSMUSG00000105046, Gm13556, Gm13589, Psmb7, ENSMUSG00000085201, Arpc5l, Gm13511, Qtman, ENSMUSG00000098367, Gm13475, Gm25215, ENSMUSG00000085429, Nmi, Gm13522,
Arl6ip6, Prpf40a, Gpd2, ENSMUSG00000054181, ENSMUSG00000086129, Gm13571, ENSMUSG00000088340, Tank, Dpp4, Gm13565, Gm13564, Csrnp3, Ttc21b, Stk39, Gm38377, Spc25, Ssb, Slc25a12, Metap1d, Gm13663, Pex13-ps, Ola1, Chrna1os, Mtx2, ENSMUSG00000084574,
Ift70b, Rbm45, Fkbp7, Ccdc141, Fam171b, Selenoh, Med19, Tmx2, Gm28635, Clp1, Prg3, Or4c117, Or4c119, Or4c123, Or4c35, Cstpp1, ENSMUSG00000081834, Zfp408, Harbi1, Atg13, ENSMUSG00000075036, Mdk, Mir7000, Prdm11, Cd82,
Api5, Lrrc4c, Gm10800, Trim44, Abtb2, Nat10, Caprin1, ENSMUSG00000076233, ENSMUSG00000082845, Gm13882, ENSMUSG00000088700, Tcp11l1, Depdc7, Dnajc24, ENSMUSG00000074981, ENSMUSG00000063684, Ano3, Or4g17, Or4k40, Emc7, Aqr, 4930412B13Rik, Gm14091, Chst14, Ccdc32,
Knl1, Rmdn3, Zfyve19, Dnajc17, Ino80, Chp1, Oip5os1, n-R5s204, Itpka, Rpap1, Mapkbp1, Capn3, Ell3, ENSMUSG00000081967, Frmd5, Mageb3, Dut, Slc27a2, Ap4e1, Stard7, ENSMUSG00000103957, Mtln, Gm14009, ENSMUSG00000082350, Zc3h6,
Gm10762, Il1b, Snrpb, Nop56, Snord110, Mrps26, 4930473A02Rik, Atrn, ENSMUSG00000085566, Mavs, Pank2, Rnf24, Gm22902, ENSMUSG00000083671, Smox, 1700026D11Rik, AU019990, Gm38455, ENSMUSG00000081243, Ankef1, Sptlc3, Rrbp1, Gm11759, ENSMUSG00000092758, Sstr4,
Thbd, Nxt1, Cst9, Cstdc2, ENSMUSG00000086963, Gm14140, Gm14125, Zfp1001, Fkbp1a, Tbc1d20, ENSMUSG00000082318, ENSMUSG00000093306, Pdrg1, Bpifb3, Cdk5rap1, Actl10, Gm14215, Raly, a, ENSMUSG00000084897, Acss2, Mipep-ps, ENSMUSG00000085010, Myh7b, Mmp24,
Nfs1, Romo1, ENSMUSG00000076231, ENSMUSG00000081751, Gm14252, Dsn1, Rpn2, Mroh8, ENSMUSG00000077990, Vstm2l, 2010009K17Rik, Lbp, Gm25129, ENSMUSG00000081800, Gm826, ENSMUSG00000087147, Gm25561, Gm25881, Hnf4aos, 0610039K10Rik, Serinc3, Ywhab, Sys1, Pigt, Dnttip1,
Wfdc3, Ctsa, Neurl2, Pcif1, Gm14267, Gm23201, ENSMUSG00000077698, ENSMUSG00000082687, Gm14321, ENSMUSG00000087684, ENSMUSG00000085411, Pard6b, Mocs3, Dpm1, ENSMUSG00000093752, Kcng1, Mir7004, ENSMUSG00000080415, Gm14258, Rtf2, LOC118568483, Bmp7, Ctcfl, ENSMUSG00000087382, Npepl1,
Tubb1, Gm14293, Cdh4, Taf4, 4921531C22Rik, Gm14299, Osbpl2, Rps21, Mir3091, Slco4a1, Samd10, Tcea2, 2700069I18Rik, Pex2, Gm8797, Gm8826, Zc2hc1a, Gm32496, Gm38007, Gm37647, 4930539M17Rik, ENSMUSG00000102834, Snx16, Lrrcc1, Ca2,
Pde7a, Gm18864, Cp, Gyg1, Gm31466, ENSMUSG00000103293, 4930412E21Rik, Ect2, 1700125G22Rik, Nceh1, Gm37537, Mir466q, 1700112D23Rik, Mecom, Gm38258, Gm37640, Gnb4, Pex5l, Gm42692, Atp11b, Mccc1, Mccc1os, Anxa5, 1810062G17Rik, Gm11548,
Spry1, Gm42922, Gm43820, ENSMUSG00000077728, 1700017G19Rik, 2400006E01Rik, D3Ertd751e, Sclt1, ENSMUSG00000077420, Setd7, Gm37342, Gm38000, Gm10728, ENSMUSG00000104339, Gm37170, Cog6, Ufm1, Trpc4, Rfxap, Spart, ENSMUSG00000064904, ENSMUSG00000106553, Gm43589, Gm38326, Gm37719,
Vmn2r4, Gm20657, Il12a, Gm35584, Mir15b, Mir16-2, Ppm1l, B3galnt1, Gm37380, Pdcd10, Serpini1, Golim4, Gm37256, Tmem131l, ENSMUSG00000103261, Mnd1, Gm38313, Gm26343, Cd1d1, Fcrl1, Pear1, Hdgf, 1700113A16Rik, Mir7011, Ssr2,
Dap3, Gm24403, Gm22935, Thbs3, Slc50a1, Dcst1, Pygo2, Pbxip1, Jtb, Npr1, S100a13, S100a1, ENSMUSG00000105819, Lce6a, Cgn, Pogz, Psmb4, Rfx5, Gm15265, Mir7013, Gm22301, Ctxnd2, ENSMUSG00000104646, Hmgb1-ps5, Ciart,
Gm43554, Otud7b, Sv2a, ENSMUSG00000087610, Ankrd34a, Rpl21-ps11, Cd160, Pdzk1, 4930442L01Rik, Fmo5, Gdap2, Wdr3, ENSMUSG00000106227, Atp1a1, Slc22a15, Nhlh2, Vangl1, Csde1, Ampd1, Gm43060, Hipk1, Ptpn22, Gm42702, Lrig2, ENSMUSG00000105659,
Gm43581, Rap1a, Wdr77, Atp5pb, Gm42890, Chil5, Lrif1, Slc16a4, Rbm15, Strip1, Ahcyl1, ENSMUSG00000106426, ENSMUSG00000089664, Gstm2, Gstm1, Gm12499, Gm12524, Psrc1, Gm12522, Gpsm2, Stxbp3, Prmt6, ENSMUSG00000105509, Gm43405, Gm43108,
Gm43107, Gm29736, Ptbp2, Gm43158, Dnttip2, ENSMUSG00000057359, Mir760, ENSMUSG00000105057, Gm42836, Myoz2, ENSMUSG00000104670, Neurog2, ENSMUSG00000088537, Alpk1, Rrh, Gar1, Casp6, Col25a1, Rpl34, Gm42997, Lef1, Lef1os1, Cyp2u1, Gimd1, Gm22322,
Ints12, Gstcd, Cenpe, Cisd2, Gm43430, ENSMUSG00000104710, Gm18330, Gm5281, 1700006H20Rik, Gm42610, ENSMUSG00000105427, ENSMUSG00000105676, Trmt10a, 4930579F01Rik, Metap1, Gm6214, Gbp3, Gm38006, Gm43445, ENSMUSG00000106416, ENSMUSG00000106057, Sh3glb1, Ddah1, Bcl10, ENSMUSG00000105529,
ENSMUSG00000103349, Gm23131, Gm43857, Gm42710, Msh4, Gm37482, Zranb2, Ptger3, Depdc1a, Rps18-ps2, ENSMUSG00000092724, 1700123O12Rik, Ndufaf6, ENSMUSG00000092822, Otud6b, Cpne3, Nkain3, Usp45, Pnisr, Gm11892, ENSMUSG00000046219, Gm11906, Fut9, ENSMUSG00000087049, Casp8ap2,
Lyrm2, Pm20d2, Gm11934, ENSMUSG00000082649, Smim8, Platr9, 4930509K18Rik, Tmem215, Aptx, ENSMUSG00000065873, Ubap1, Vcp, Rmrp, Ca9, ENSMUSG00000087142, Gba2, Rgp1, ENSMUSG00000088947, Spaar, Or13c7, Rnf38, Melk, Zcchc7, Grhpr, 1700055D18Rik,
Aldh1b1, ENSMUSG00000080816, ENSMUSG00000082242, Anp32b, Nans, Nr4a3, Ppp3r2, Smc2, Smc2os, Or13c3, ENSMUSG00000083735, ENSMUSG00000087614, Ctnnal1, Ptpn3, Mir3095, Gm12578, Gm12594, Ptbp3, ENSMUSG00000073843, Rgs3, Orm3, Kdm4c, ENSMUSG00000085482, Mpdz, Ttc39b,
Gm25899, Dennd4c, Gm12646, Klhl9, Wincr1, Cdkn2a, Cdkn2b, Gm12609, Gm12608, Izumo3, ENSMUSG00000082325, Gm12640, ENSMUSG00000085931, Nfia, ENSMUSG00000070891, Alg6, Pgm1, Gm25124, Gm12801, 0610043K17Rik, Dnajc6, Gm25877, Gm17662, Cimap2, Tmem59,
Ldlrad1, Lrrc42, ENSMUSG00000082279, Gm12869, ENSMUSG00000028612, 4930407G08Rik, ENSMUSG00000083783, Gm17354, Nrdc, Gm12830, Foxd2, Cyp4a28-ps, Efcab14, Nsun4, Lrrc41, Uqcrh, ENSMUSG00000028700, Gpbp1l1, Akr1a1, Mmachc, Tesk2, ENSMUSG00000070834, ENSMUSG00000094405, Tmem53, Armh1,
Gm12828, Ipo13, Mir1957a, Ppih, Foxo6os, Gm8439, ENSMUSG00000080929, ENSMUSG00000086153, Gm55994, Bmp8a, Akirin1, ENSMUSG00000096411, Gm12915, Airim, Zc3h12a, Thrap3, Gm25323, Map7d1, Col8a2, Ago3, ENSMUSG00000082220, Smim12, Gjb3, Gm12947, A3galt2,
Trim62, ENSMUSG00000087575, Marcksl1, ENSMUSG00000073753, Serinc2, LOC108168713, Ptpru, Gm13215, Ythdf2, ENSMUSG00000080597, Gmeb1, Eya3, Gm22767, Mir7017, Tmem222, Tent5b, ENSMUSG00000086850, Nudc, Gpn2, Cd52, Zfp593, Maco1, Tmem50a, Syf2, Ncmap,
Nipal3, ENSMUSG00000088179, Pithd1, Gm13008, ENSMUSG00000059291, Gm27022, Tex46, Gm12986, Gm22180, Gm37583, C1qc, 1700037C06Rik, Gm13001, Cdc42, Rap1gap, Alpl, Ubxn10, Pla2g2f, Rnf186, Ubr4, Gm21969, Gm13028, Necap2, Szrd1, Cplane2,
ENSMUSG00000093180, Hspb7, Srarp, 4930455G09Rik, Gm13224, Gm13230, ENSMUSG00000096864, Zfp268, ENSMUSG00000082779, ENSMUSG00000094849, Gm13135, Gm15951, ENSMUSG00000096440, Zfp933, Miip, Fv1, Mtor, Gm15969, Pex14, ENSMUSG00000086949, ENSMUSG00000064798, ENSMUSG00000106221, Spsb1, H6pd, Park7,
Icmt, ENSMUSG00000080360, Gm25880, Trp73os, Gm55744, Aurkaip1, Sdf4, B3galt6, Gm25982, Samd11, ENSMUSG00000111895, Pex1, Rbm48, ENSMUSG00000093279, Cyp51, Fzd1, ENSMUSG00000078183, Dmtf1, Gm24666, Gm42909, Gm43523, Gm21190, ENSMUSG00000105300, Speer4f1, Gm25761,
Gm29254, ENSMUSG00000105036, Phtf2, Tmem60, Kmt2e, ENSMUSG00000088170, Pus7, Nup42, Fastk, Asb10, Nub1, Crygn, Prkag2os2, 1500035N22Rik, 2900005J15Rik, ENSMUSG00000088842, Galnt11, ENSMUSG00000054116, Kmt2c, ENSMUSG00000059244, ENSMUSG00000105422, Rbm33, Gm43161, Gm9899, Tmem214,
ENSMUSG00000107201, Emilin1, Atraid, Cad, Eif2b4, Snx17, Gm42798, Ift172, Zfp512, Gm43659, ENSMUSG00000106950, Gm43811, Gm17130, Gm43312, Gm15614, Pisd, Depdc5, Spon2, Tmem129, Tacc3, Nsd2, Nelfa, Slc75a1, Nop14, Grk4,
Hgfac, Acox3, Gm15650, 2210406O10Rik, Mrfap1, Wfs1, Jakmip1, LOC139432821, Stk32b, Otop1, Wdr1, Clnk, Gm42711, Gm43020, Gm43092, Slit2, Gm43831, ENSMUSG00000105771, Gm43180, Stim2, Gm43715, 5830416I19Rik, Tmem156, Wdr19, Lias,
Rpl9, Gm43289, Smim14, Gm43552, ENSMUSG00000107195, Gm42725, Ube2k, ENSMUSG00000089337, Gm42646, Gm43775, ENSMUSG00000084108, Tmem33, Gm40314, ENSMUSG00000106925, Commd8, Atp10d, ENSMUSG00000105865, Slain2, 1700071G01Rik, Gm43798, Sgcb, Gm43799, Gm15981, Gm17906, Chic2,
Pdgfra, Gm42803, Gm18345, Srd5a3, Hopx, Gm19060, Gm34648, ENSMUSG00000047652, Gm42912, Gm9958, Cxcl5, Parm1, ENSMUSG00000107261, 1700063O14Rik, Gm43039, Rchy1, Thap6, Mir6415, Cnot6l, Gm42602, Gm42601, Gm43148, Gm35394, Enoph1, ENSMUSG00000089491,
Gm9932, ENSMUSG00000088742, Gm19620, Abraxas1, Gm43514, Nkx6-1, Gm17978, Slc10a6, Dmp1, Lrrc8b, Gm43817, Gm43421, ENSMUSG00000106554, Glmn, Rpap2, Gfi1, ENSMUSG00000090030, Rpl5, Rps19-ps8, Tmed5, Ccdc18, Pigg, Gm43081, Gm42518, Gm43364,
Tmem175, Gak, Fgfrl1, ENSMUSG00000072762, A430073D23Rik, Zfp932, ENSMUSG00000097863, Chfr, Ankle2, ENSMUSG00000104970, Ulk1, Gm42778, Ccdc121rt3, Gm43759, ENSMUSG00000105735, 2900026A02Rik, Cmklr1, Gm43336, Coro1c, Dao, Kctd10, Ube3b, ENSMUSG00000106838, Rnf10, Triap1,
Gatc, ENSMUSG00000107353, Pxn, Rplp0, ENSMUSG00000098072, ENSMUSG00000089248, ENSMUSG00000095477, Gm43785, Gm43274, Gm43784, Rbm19, Sds, Plbd2, Dtx1, Ptpn11, Gm42917, Aldh2, Gm42879, Ppp1cc, Anapc7, Anapc5, Orai1, ENSMUSG00000106555, Gm43409, Vps33a,
Gm42651, Ogfod2, ENSMUSG00000085433, Arl6ip4, Mphosph9, Ddx55, ENSMUSG00000088650, Ccdc92, Zfp664, ENSMUSG00000104932, Bri3bp, ENSMUSG00000098350, Gm42952, Gm42499, Ran, ENSMUSG00000086916, Cct6a, Chchd2, Nupr2, Gm28616, ENSMUSG00000106172, Gm7902, Gtf2ird2, Ncf1, Syna,
Rfc2, Lat2, Wbscr25, Stx1a, Gm43500, Bcl7b, Fzd9, Rhbdd2, Tmem120a, ENSMUSG00000095502, Dtx2, Prkrip1, Plod3, Znhit1, Gm43012, Zan, Pilra, Pilrb1, Zscan21, Zfp113, Cnpy4, Taf6, Lamtor4, A430033K04Rik, ENSMUSG00000098690,
Adap1, Ints1, Gm42423, Gm42805, Gm43703, Brat1, Actb, Rac1, Cyth3, ENSMUSG00000075569, ENSMUSG00000091351, Lmtk2, Tecpr1, Gm43267, Bri3, Smurf1, Arpc1b, Pdap1, Bud31, Zkscan14, Zkscan5, Pan3, 2210417A02Rik, Gm15406, Gm42791,
5930430L01Rik, Gm43150, ENSMUSG00000106879, Hsph1, Gm43450, Stard13, ENSMUSG00000097321, ENSMUSG00000054622, Gm42906, Gm42642, Gm43921, Gm44250, Gm19272, Asns, Col28a1, Rpa3, Gm45062, A430035B10Rik, Phf14, Tmem106b, Tmem168, Smim30, 1110019D14Rik, Gm44412, Gm26738,
ENSMUSG00000098570, Lsm8, ENSMUSG00000106874, Gm42856, Gm20756, Gm26310, Zfp800, Gm37978, Gm25589, Prrt4, Impdh1, Gm26021, Gm43029, Tnpo3, Smo, ENSMUSG00000087846, Cpa4, Cpa5, Gm13833, 2210408F21Rik, Gm13844, Akr1b10, Akr1b7, Bpgm, Wdr91,
Slc23a4, 1700065J11Rik, Atp6v0a4, Zc3hav1l, Zc3hav1, Luc7l2, Slc37a3, Adck2, Mrps33, Trbv10, Trbv12-1, Trbv14, Trbv15, Trbv18, Gstk1, Zyx, Tas2r143, Or10ac1, Or2f1b, Zfp786, Zfp398, Zfp282, Zfp783, Zfp777, ENSMUSG00000092928,
Zfp862-ps, ENSMUSG00000107727, ENSMUSG00000108071, Osbpl3, Gm44402, Gm6559, ENSMUSG00000108236, Skap2, Gm44077, Wipf3, Plekha8, Znrf2, Pde1c, Lancl2, Herc3, Nap1l5, Gprin3, Smarcad1, Gm44060, Tnip3, Vmn1r36, Eif2ak3, Smyd1, Chmp3, ENSMUSG00000107406,
Ptcd3, Atoh8, 0610030E20Rik, Suclg1, ENSMUSG00000108194, Gm32591, ENSMUSG00000079511, Ccdc142, Mob1a, ENSMUSG00000098848, ENSMUSG00000081669, Spr, Sfxn5, Asprv1, Mxd1, 2610306M01Rik, ENSMUSG00000107780, ENSMUSG00000108120, Rab43, Gm45140, Gata2, Gm44388, ENSMUSG00000107561, Ruvbl1, Mgll,
ENSMUSG00000097730, Abtb1, Tpra1, Gm44178, ENSMUSG00000087799, Txnrd3, ENSMUSG00000093052, Hdac11, ENSMUSG00000107397, Prickle2, Tmf1, Uba3, Arl6ip5, ENSMUSG00000108185, Gm25852, ENSMUSG00000083086, Foxp1, ENSMUSG00000107558, Chl1, Setmar, Gm44101, Arl8b, Edem1, Setd5, Lhfpl4,
Mtmr14, Tada3, Arpc4, Cidec, Il17re, Creld1, Gm44199, Gm43963, Vgll4, Tsen2, ENSMUSG00000081805, Raf1, ENSMUSG00000107994, Mbd4, Ift122, Tmcc1, Washc2, 9530062K07Rik, Gm44237, Mir7044, Erc1, Gm16199, Wnk1, Gm44074, ENSMUSG00000108096,
Tuba8, Gm44148, Slc6a12, Aicda, Gm5112, Foxj2, Clec4a1, 1700027F06Rik, C1s1, C1rb, Lpcat3, Tpi1, Cops7a, ENSMUSG00000065765, Chd4, ENSMUSG00000030337, Plekhg6, ENSMUSG00000107368, ENSMUSG00000107389, Ccnd2, Parp11, ENSMUSG00000056771, Gm21893, Fkbp4, Cd69,
Clec2m, Clec1a, Klra17, ENSMUSG00000096482, Klra5, Styk1, Ybx3, Gm43984, Gm17089, ENSMUSG00000108196, Gm44366, Gpr19, 2810454H06Rik, Cdkn1b, Lockd, BC049715, ENSMUSG00000107567, Slco1a5, Kcnj8, Sult6b2, St8sia1, ENSMUSG00000107839, Etnk1, ENSMUSG00000086731, Rassf8,
Bmal2, Gm44085, Mrps35, Leng8, D030047H15Rik, Leng9, Ncr1, Gm45013, Rdh13, Gm15494, Ppp1r12c, Gm18973, Gm44878, Tmem150b, Zfp628, 4632433K11Rik, Zfp580, U2af2, ENSMUSG00000092953, Gm45069, Zfp78, Zfp28, Gm16307, Zfp419, Vmn1r71,
Vmn1r-ps63, 2900092C05Rik, Zfp329, Zfp110, Rnf225, Gm29638, Crxos, Selenow, Ehd2, Gm45509, Gm17826, Ap2s1, Slc1a5, Calm3, Gm25815, ENSMUSG00000109235, Gm44561, Nova2, Sympk, Fbxo46, Ercc1, Gm23099, Gm16174, Ceacam19, Zfp112,
Gm44793, Gm15465, ENSMUSG00000108360, Cadm4, Grik5, ENSMUSG00000108523, Prr19, 4732471J01Rik, Ceacam2, B3gnt8, ENSMUSG00000108415, Egln2, Snrpa, Actmap, Gm44641, Sertad3, Sertad1, ENSMUSG00000087371, Pld3, 2310022A10Rik, Gm55488, Zfp974, Fcgbpl1, Timm50, Paf1,
Med29, Sycn, Rinl, Eif3k, Dpf1, Zfp940, Gm26554, Zfp74, ENSMUSG00000063623, Gm26920, Zfp566, Zfp382, Gm26810, 1700020L13Rik, Wdr62, E130208F15Rik, Psenen, U2af1l4, Gm49396, Pmis2, Hamp2, ENSMUSG00000099795, Lsm14a, ENSMUSG00000108732, Pepd,
ENSMUSG00000093153, Gm35611, Cep89, ENSMUSG00000108332, Zfp619, Gm44573, Gm6866, Zfp715, Gm44540, Siglecg, Lim2, Zfp175, Gm44818, Zfp819, Ceacam18, Gm44707, Gm45124, ENSMUSG00000109198, ENSMUSG00000109111, Cpt1c, Snrnp70, ENSMUSG00000109632, Dbp, Sphk2, Rpl18,
ENSMUSG00000003271, Lmtk3, Cyth2, Gm45444, Odad1, Nomo1, Gm44969, Mrgpra9, Gm29479, Mrgpra2a, Gm28288, E2f8, Gm2788, Svip, Siglech, ENSMUSG00000094923, ENSMUSG00000096302, ENSMUSG00000108917, Klf13, Mir6416, Snrpa1, Selenos, Chsy1, Gm45080, Gm10974,
Lrrk1, Gm44753, Asb7, Lins1, 4833412C05Rik, Gm44686, AU020206, Det1, ENSMUSG00000108791, Ticrr, Gm44974, Anpep, Unc45a, Gm44649, BC048679, Homer2, A530021J07Rik, Stard5, Gm16638, Gm44826, Gm44827, Grm5, Gm8183, ENSMUSG00000089938, Ccdc89,
Gm44676, ENSMUSG00000098066, Rab30, ENSMUSG00000074024, Tenm4, Gm15414, Gm22226, Gab2, Ints4, Rsf1, Capn5, ENSMUSG00000097749, Emsy, Thap12, ENSMUSG00000086477, Gm45185, Mir326, Gm44914, Xrra1, Spcs2, Chrdl2, Coa4, Plekhb1, Gm45209, Gm44953,
Relt, ENSMUSG00000110301, Gm45319, Nup98, Rrm1, Or52b3, Or51r1, Trim68, Gm45527, Gm45688, Or51h7, Or52e3, Or51ai2, Olfm5, Trim34a, Or52p1, Gm45272, Or52n2c, Or56a5, Trim3, ENSMUSG00000081911, Taf10, Or2ag1b, Gm9105, Akip1,
Adm, Galnt18, Bmal1, ENSMUSG00000109968, Rras2, Nucb2, Rps15a, Itpripl2, ENSMUSG00000108979, Gm44588, Acsm5, Acsm4, Mosmo, ENSMUSG00000097343, Vwa3a, Gm44661, Slc68a2, Cdr2, 1700025J12Rik, 4933432K03Rik, ENSMUSG00000053081, Cog7, Gm44987, Gm44986, Cacng3,
Slc5a11, Gm30717, Katnip, Gtf3c1, Mir7058, Sh2b1, Cln3, ENSMUSG00000108382, Ino80e, Hirip3, Taok2, Maz, Gm44940, Zfp771, ENSMUSG00000090460, Zfp747l1, Zfp764, Gm45184, Prr14, Gm39090, Gm44850, Tgfb1i1, Rusf1, Gm44650, ENSMUSG00000108608,
Gm43580, Fam24b, 2310057M21Rik, Pstk, Bub3, ENSMUSG00000084630, Gm44892, Gm35147, ENSMUSG00000108858, Gm16764, Lhpp, Gm45501, Fank1, Gm9341, ENSMUSG00000109843, Glrx3, Pwwp2b, Nkx6-2, Cfap46, Zfp511, Tubgcp2, Or6ae1, Or6f2, ENSMUSG00000110257, Gm15542,
Gm22019, Irf7, Cdhr5, Rplp2, Snora52, Polr2l, Mob2, Dusp8, Ctsd, Syt8, Prr33, Ins2, Kcnq1, Gm28821, Tnfrsf23, Dhcr7, Acte1, Ppfia1, Ano1, Gm44930, Fgf3, Pex11g, ENSMUSG00000084603, Fcor, Gm39121,
Gm45048, Gm7397, Snapc2, Elavl1, Gm45117, Efnb2, ENSMUSG00000040467, Gm44515, Lig4, Rab20, ENSMUSG00000096957, ENSMUSG00000093319, Tex29, Gm15875, ENSMUSG00000089234, Gm15349, Cul4a, Adprhl1, Cdc16, Xkr5, Defb6, 6820431F20Rik, 2610005L07Rik, ENSMUSG00000095766, ENSMUSG00000097042,
Gm15346, Ikbkb, Plat, Mir486, Mir3107, Nkx6-3, Sfrp1, ENSMUSG00000088736, Tm2d2, ENSMUSG00000084543, Gm24992, Pomk, Rnf170, Gm45692, ENSMUSG00000110417, Got1l1, Tex24, Gm19096, Mir6395, Tnks, Ppp1r3b, Gm45469, Mfhas1, Gm16793, Vps37a,
Cnot7, Asah1, Gm6329, Ufsp2, Cfap96, Ankrd37, Gm15634, Gm45245, Casp3, Primpol, Stox2, Trappc11, Aga, Fbxo8, Cep44, Hmgb2, Aadat, Clcn3, Sh3rf1, Msmo1, Klhl2, Naf1, Atp6v1b2, Lzts1, Zfp963,
Gmip, Hapln4, Comp, Rex1bd, Lrrc25, Iqcn, Il12rb1, Ccdc124, Slc5a5, Myo9b, Use1, Babam1, Mrpl34, Ccdc194, Unc13a, Sin3b, Gm45705, Tom1, Gm45822, Hmox1, Slc10a7, ENSMUSG00000110045, ENSMUSG00000109893, Noazfp, Rnf150,
Scoc, Gipc1, Gcdh, Rtbdn, ENSMUSG00000118643, Hook2, Tnpo2, Gm45316, Gm45425, N4bp1, ENSMUSG00000098434, Adcy7, Gm45643, Gm6658, Gm22428, Rbl2, Aktip, Gm45662, Gm45290, Gm28516, Bbs2, Psme3ip1, Rspry1, Adgrg3, Gm45758,
Ndrg4, 4930513N10Rik, ENSMUSG00000110717, ENSMUSG00000086842, Gm45892, ENSMUSG00000110630, Nae1, Ca7, Phaf1, Enkd1, Gm16156, Dpep3, Dpep2nb, Cdh1, Cog8, Nip7, Nob1, Psmd7, Gm38042, ENSMUSG00000077549, Gm25321, Mtss2, ENSMUSG00000085068, Il34, Gm53030,
Exosc6, ENSMUSG00000076382, Rfwd3, Wdr59, Bcar1, Tmem170, Gabarapl2, Adat1, Gm22827, Syce1l, Cmc2, Cenpn, Plcg2, Hsd17b2, Gm45776, ENSMUSG00000110470, Mlycd, Dnaaf1, Hsdl1, Wfdc1, Usp10, ENSMUSG00000092329, Cibar2, Gins2, Cyba,
Gm45893, Ankrd11, Chmp1a, Spata33, Tubb3, Nup133, Gm45890, Pgbd5, Gm16237, Pcnx2, A730098A19Rik, Tarbp1, Irf2bp2, ENSMUSG00000088710, ENSMUSG00000088580, ENSMUSG00000075864, Itgb1, Gm22545, Gm10720, Gm10719, Gm47616, Birc2, Gm18160, Gm47089, Mtmr2,
Gm47565, Kdm4dl, Amotl1, Bkgd, Taf1d, Gm24357, Gm23455, Gm22579, Cep295, ENSMUSG00000111763, Or7s1-ps1, Zfp317, Or8b12i, ENSMUSG00000088243, Fbxl12, Ubl5, Shfl, Gm23008, ENSMUSG00000110915, ENSMUSG00000111812, Spc24, Elof1, ENSMUSG00000111856, Gm48478, ENSMUSG00000110759,
Bbs9, Gm16164, Gm47674, Herpud2, Gm29642, Gm48272, Acad8, Thyn1, Gm47714, ENSMUSG00000111673, ENSMUSG00000111468, Gm27201, Gm27165, ENSMUSG00000053889, ENSMUSG00000089465, Srpra, Foxred1, Hyls1, Pate2, Pate7, Gm27219, Slc37a2, Gm48081, Gm47643, Msantd2,
Tbrg1, Panx3, Or8b1b, Or8b1, Or8b55, Gm24278, Or8g4, Gm48114, Gramd1b, ENSMUSG00000110992, Sc5d, Trim29, Gm23326, Rnf26, Gm49380, Gm48604, H2ax, ENSMUSG00000105072, Gm48853, Slc37a4, Gm26306, Phldb1, Gm47239, Ube4a, Cd3e,
Sidt2, A830035O19Rik, 4931429L15Rik, 4930448E22Rik, ENSMUSG00000110864, Gm47197, Zw10, ENSMUSG00000105991, Gm4042, Plet1, Il18, Pih1d2, Nkapd1, Dixdc1, Mir34b, Mir34c, Btg4, Pou2af2, Gm47986, Cib2, Skic8, ENSMUSG00000111686, Psma4, AY074887, Chrna3,
Hmg20a, Peak1, Lingo1, ENSMUSG00000110930, ENSMUSG00000111629, Imp3, Man2c1os, Trcg1, Ppcdc, Cox5a, Cyp1a2, Gm16130, 1600029O15Rik, Pml, ENSMUSG00000093473, Uaca, Rplp1, Glce, Mir5133, Fem1b, Cln6, 2300009A05Rik, Gm16759, Gm6257, ENSMUSG00000093759,
Lctl, Tipin, Ints14, Rasl12, Gm47270, Pif1, Trip4, Ppib, Snx1, Vps13c, Ice2, Mir3109, Bnip2, Rnf111, ENSMUSG00000096160, Aqp9, Gm37023, ENSMUSG00000077821, Gm37983, Gm23057, ENSMUSG00000095631, Atosa, Arpp19, Gnb5, ENSMUSG00000111348,
Mlip, Gm8058, Fbxo9, Cilk1, ENSMUSG00000111423, LOC118567730, ENSMUSG00000111827, ENSMUSG00000099016, Mei4, Gm37307, Tent5a, Dop1a, Ripply2, Cyb5r4, Nt5e, Snhg5, ENSMUSG00000084703, Gm28703, Gm37545, Gm29395, ENSMUSG00000097777, ENSMUSG00000056418, Gm29240, Nmnat3, Rbp1,
Pik3cb, Armc8, Slc35g2, Gm47803, Pccb, Cep63, Anapc13, Gm36957, Gm47416, Ryk, Gm37166, Gm29600, Nphp3, Aste1, Nek11, Tlr9, Iqcf4, Iqcf6, Rad54l2, Sema3b, Gm37850, Mon1a, Camkv, Gm37974, Amigo3,
Iho1, Mir425, Ndufaf3, ENSMUSG00000092915, ENSMUSG00000103103, Mir191, Gm49209, Gm23034, Pfkfb4, Gm38004, Ccdc51, Tma7, Nme6, ENSMUSG00000070282, Nbeal2, Prss45, Clasp2, Dync1li1, Cmtm7, Gm16142, Tgfbr2, ENSMUSG00000103968, Acvr2b, Scn11a, ENSMUSG00000111639,
Gm47050, Rpl14, Gm47095, Gask1a, Mir138-1, Gm47135, ENSMUSG00000111163, Exosc7, Zdhhc3, Ccr1, Ccr2, Usp27x, Gm14379, Syp, Prickle3, Gm14703, Gpkow, Wdr45, Gm45208, Praf2, Hdac6, Glod5, Was, Tbc1d25, Porcn,
Ftsj1, Gm14493, Gm14512, Dipk2b, Gm14636, Ndufb11, Rbm10, Cdk16, Usp11, Araf, Cfp, Pgrmc1, Snora69, Zbtb33, Mcts1, Xiap, ENSMUSG00000089443, Elf4, Slc25a14, ENSMUSG00000081526, Stk26, Gpc3, Rbmx, ENSMUSG00000083366, ENSMUSG00000083709,
Fmr1, ENSMUSG00000098736, Eola1, Gm45015, Slc6a8, Idh3g, Ssr4, Hcfc1, ENSMUSG00000064981, Mir7091, ENSMUSG00000015290, Slc10a3, Gab3, Mpp1, Prkx, Tasl, Gm23454, ENSMUSG00000080995, Eif2s3x, Eda2r, Zmym3, Ercc6l, Jpx, ENSMUSG00000099189, Pbdc1,
Atrx, ENSMUSG00000081081, Fnd3c2, Gpr174, Gm44593, ENSMUSG00000083037, Tex16, ENSMUSG00000083392, ENSMUSG00000043295, H2ab1, ENSMUSG00000083699, ENSMUSG00000084054, Gm16421, Cstf2, Rpl36a, Gprasp1, Armcx5, Morf4l2, BC065397, ENSMUSG00000083445, Slc25a53, Fam199x, Pwwp3b, Radx, ENSMUSG00000083646,
Gm6373, Amot, ENSMUSG00000081187, Alas2, Mir3620, Gm27191, Fam120c, A230072E10Rik, ENSMUSG00000084637, Gm7158, Gpr143, Sh3kbp1, Gja6, Rbbp7, Gm15207, Gm16459, Ap1s2, Siah1b, Vegfd, Piga, Rab9, Arhgap6, Gm15726, Kdm5d, Eif2s3y,
Uty

Transcription factor: Gata1 (GATA binding protein 1)
